Organism: Candida dubliniensis CD36
Source: Gene Ontology annotations
Aspect: molecular function
Evidence codes: IEA electronic annotation

Genes annotated directly (1):
- CD36_29570 (ribosome biosynthesis protein): enables, IEA

Further genes annotated to more specific terms (6):
- CD36_32320 (uncharacterized protein)
- CD36_35294 (peptide alpha-N-acetyltransferase complex A subunit)
- ESA1 (NuA4 histone acetyltransferase complex catalytic subunit)
- GCN5 (histone acetyltransferase)
- HAT1 (histone acetyltransferase catalytic subunit)
- RTT109 (H3 histone acetyltransferase)

GO term: N-acetyltransferase activity
Catalysis of the transfer of an acetyl group to a nitrogen atom on the acceptor molecule.
Identifier: GO:0008080
Parent terms: is a acetyltransferase activity
Child terms with annotated genes: protein N-acetyltransferase activity (5); azetidine-2-carboxylic acid acetyltransferase activity (1)
